# CENPV

Organism: Homo sapiens
Source: miEAA, miRTarBase mature

microRNAs (2):
hsa-let-7b-5p, hsa-miR-28-5p
